cardiomyopathy pathway
Rattus norvegicus, Rat Genome Database Pathway Ontology annotations

Cardiomyopathy - a general diagnostic term designating primary noninflammatory disease of the heart muscle, often of obscure or unknown etiology and not the result of ischemic, hypertensive, congenital, valvular, or pericardial disease. It is usually subdivided into dilated, hypertrophic, and restrictive cardiomyopathy (1). Cardiomyopathy is the deterioration of the cardiac muscle of the heart wall.

Identifier: PW:0000022
Parent terms: is a cardiovascular system disease pathway
Child terms with annotated genes: hypertrophic cardiomyopathy pathway (79); arrhythmogenic right ventricular cardiomyopathy pathway (70); dilated cardiomyopathy pathway (85); myocarditis pathway (91)
Evidence codes: ISO sequence orthology

Genes annotated directly (1):
- Map2k6 (mitogen-activated protein kinase kinase 6): ISO PMID:15722372

Further genes annotated to more specific terms (194):
Myh13 Prkx Itgb2 Cacnb4 Itgb3 Cacnb1 Cav1 RT1-A2 RT1-CE12 Bid RT1-Bb RT1-Ha Ccnd1 RT1-DMa RT1-CE4 Myh10 Slc8a1 RT1-M10-ps1 Sgcd Pln Cacna1d Myh3 Prkaa2 Itga11 Itgb6
Itgb7 Prkaca Fyn Cycs Cacnb3 Adrb1 Rac2 RT1-N3 RT1-CE13 Tnnc1 Adcy1 Actn3 Lef1 Itga5 Cacng4 Tnni3 Dsg2 Rac1 RT1-O1 Myh6 RT1-M6-1 Tpm2 Cacnb2 Cacng6 Itga1
Prkacb Cd40lg RT1-DOb RT1-Da Myh7b Casp3 Dsc2 Cacng7 Cacna2d3 Cyct Il6 Cdh2 Actn4 Tcf3 Myh15 Ace Abl1 RT1-CE7 Des RT1-CE15 Eif4g2 RT1-CE1 Actn1 RT1-CE14 Tpm4
Tnf Cacna2d4 Actn2 Prf1 Jup RT1-DMb Prkab1 Itga9 RT1-T24-1 Itgb8 Myh2 Tgfb1 Tpm1 Actb Myl2 RT1-DOa Gja1 Tgfb2 Cd55 Lama2 Tnnt2 Cd86 RT1-CE5 RT1-T18 Dsp
Actc1 Cacna1s RT1-T24-4 RT1-N1 RT1-M1-2 Myh8 Adcy6 Myl3 Adcy4 Itga10 Cacna1f Dag1 Pkp2 Myh7 RT1-CE10 RT1-CE11 RT1-Ba Itgb1 Adcy9 RT1-M3-1 Casp9 Adcy7 Cd40 Abl2 Atp2a2
Tpm3 Prkag3 Myh4 Cacna2d1 Actg1 Itgb4 Cacng3 RT1-CE16 Icam1 Adcy8 Tgfb3 RT1-CE2 Cacna1c Ttn Myh14 Sgcb Itgal Myh11 Adcy2 Lmna Gnas RT1-M6-2 RT1-M4 Cacng8 RT1-M2
Itga2b Ctnna2 Cd80 Adcy3 RT1-Cl Ctnna3 Cd28 Cacng1 Ctnnb1 Tcf7 Cxadr RT1-CE3 RT1-M1-4 Igf1 Sgca Sgcg RT1-A1 RT1-S3 Itga4 RT1-N2 Itga7 Emd Mybpc3 Prkab2 Itgb5
Cacng5 Itga2 Adcy5 RT1-A3 Cacna2d2 Tcf7l2 Cacng2 Ctnna1 Prkag2 Ryr2 Prkag1 Itga6 RT1-Db1 Eif4g3 Myh9 Eif4g1 Casp8 Myh1 Prkaa1
